GO term: phosphatidylinositol acyl-chain remodeling
Species: Caenorhabditis elegans
Database: Gene Ontology annotations
Description: Remodeling the acyl chains of phosphatidylinositol, through sequential deacylation and re-acylation reactions, to generate phosphatidylinositol containing different types of fatty acid acyl chains.
Identifier: GO:0036149
Synonyms: phosphatidylinositol acyl-chain remodelling
Parent terms: is a phosphatidylinositol metabolic process
Aspect: biological process
Evidence codes: IBA biological aspect of ancestor

Genes annotated directly: involved in, IBA (7):
acl-11, acl-12, acl-13, acl-14, acl-8, acl-9, bus-18
